PMC9314400-41467 2022 31950 MOESM17 ESM.xlsx-C3EC non-DM DEGs-Unnamed 0 DMPK
Homo sapiens, Enrichr library Rummagene kinases

Study: PMC9314400
Set type: gene sets mined from supplementary tables of open-access papers
Resource: https://rummagene.com/

Genes (541):
A2M, ACTB, ACTG2, ACTN4, ADAMTS1, ADAMTS4, ADAMTS5, ADRA2B, AEBP1, AGT, AHNAK, AHR, AKAP13, AKIRIN1, ALDH2, ALDOA, ALKAL2, ANGPT4, ANGPTL4, ANXA1, ANXA2, ANXA2P2, AP3S1, APOC1, APOD,
APOE, APOLD1, APRT, ARHGAP29, ARHGAP42, ARHGAP6, ARHGDIB, ARID5B, ARPC5, ASAH1, ASAP1, ATF2, ATF3, ATP5F1B, ATP5F1E, ATP5F1EP2, ATP5MC1, ATP5MC2, ATP5MJ, B2M, B3GNT2, BAZ2B, BCAM, BCL6, BDP1,
BEX4, BMP2, BMP5, BNIP3L, BPTF, BST2, BTG1, BTG2, BTG3, BZW1, C1QBP, C1QTNF1, CA3, CAMK2N1, CASQ2, CAT, CAV1, CAV2, CAVIN3, CBFA2T3, CCDC3, CCDC71L, CCDC80, CCL2, CCL8,
CCN1, CCN2, CCND1, CCND2, CCNG2, CCZ1, CCZ1B, CD151, CD44, CD46, CD63, CD74, CD81, CD9, CDC42EP4, CDK12, CDKN1A, CEBPB, CEBPD, CEBPZ, CEP290, CEP57, CFD, CFH, CHCHD2,
CHCHD2P9, CHD6, CHD9, CHMP5, CHN1, CIRSR, CLIC4, CLMN, CLSTN2, CNR1, COL18A1, COL3A1, COMMD6, COX4I2, COX6A1, COXFA4L2, CPE, CPM, CRISPLD2, CRLF1, CRYAB, CSGALNACT1, CSNK1A1, CSRNP1, CSRP2,
CTDSP1, CYBRD1, CYP1B1, CZIB, DAAM1, DARS1, DCN, DDIT3, DDIT4, DDX21, DEPP1, DES, DGKZ, DIMT1, DIPK1C, DLC1, DNAJA1, DNAJB4, ECRG4, EEA1, EEF1B2, EEF1D, EFHD1, EGFLAM, EGR1,
EIF1, EIF1AX, EIF1AY, EIF2AK2, EIF3D, EIF4EBP1, EMP1, EMP2, EMX2, ENDOD1, ENTPD2, EPAS1, EPHX1, EPN2, EPS8, EPS8L1, ESAM, ETS2, EZR, FABP4, FAM107A, FAM110A, FAM13C, FAM162B, FBL,
FBXL3, FBXO32, FHL2, FHL5, FILIP1, FILIP1L, FKBP5, FLNA, FNDC3B, FOSL2, FOXC1, FOXO3, FRMD3, FRZB, FTL, FXR1, FXYD6, FXYD6P3, GABPA, GADD45A, GADD45G, GCC2, GDI1, GJA4, GJC1,
GLUL, GNB4, GNG11, GOLGA4, GOLGB1, GPER1, GPM6B, GPRC5C, GPX3, GPX4, GTF3A, H1-10, H3-3A, H3-5, HBA1, HBA2, HBB, HBD, HBP1, HEXIM1, HIF1A, HIGD1B, HLA-DRA, HMCN2, HMGN2,
HNRNPA0, HNRNPA2B1, HNRNPC, HNRNPCL1, HNRNPCL2, HNRNPCL4, HNRNPDL, HSD17B11, HTRA1, ID3, IER2, IER5L, IFIT2, IGFBP2, IGFBP3, IGFBP5, IGFBP7, INMT, IRF1, IRF2BP2, ISYNA1, ITFG1, ITIH5, ITM2B, ITSN1,
JADE1, JAG1, JKAMP, JMJD1C, JUN, JUNB, JUND, KANSL1L, KBTBD7, KIF5B, KLF2, KLF6, KLF9, KLHL23, KLHL36, KTN1, LAMB2, LDB3, LGALS3, LHFPL6, LIFR, LMO3, LMOD1, LPL, LPP,
LRRFIP1, LSP1, LTBP4, LUC7L, LURAP1L, MAF, MAFB, MAFF, MAP1LC3B, MAP1LC3B2, MAP3K8, MAPK10, MAT2A, MCL1, MCM7, MDK, MEF2C, MFGE8, MGLL, MIDN, MIER1, MINDY2, MLH3, MMP2, MOCS1,
MORF4L1, MRPS26, MT1X, MT2A, MTREX, MXI1, MYH11, MYL9, MYLK, MYO1B, MYOC, MYOF, N4BP2L1, NACA, NAMPT, NAPA, NCK2, NCOA7, NDUFB1, NET1, NEXN, NFE2L2, NFIB, NFIL3, NFIX,
NFKBIA, NIBAN1, NIN, NIT2, NKAPD1, NLRP1, NME4, NNMT, NOP53, NPNT, NR2F2, NR4A1, NREP, NRGN, NSD1, NSD3, NUDT4, OAF, OAT, OAZ2, ODC1, OLFM2, OSR2, OTUB1, PABPC1,
PABPC3, PALLD, PBXIP1, PCBP1, PCBP2, PCM1, PCMTD1, PDE4C, PDGFRB, PDK4, PDLIM5, PEAR1, PER1, PFDN5, PGF, PGM5, PGRMC2, PHLDA1, PI15, PICALM, PIGP, PIP4P2, PIP5K1B, PKIG, PLA2G2A,
PLA2G5, PLCE1, PLCL1, PLEKHH3, PLN, PLXDC1, PMEPA1, PMP22, PNRC1, PPDPF, PPP1CB, PPP1CC, PPP1R12A, PPP1R12B, PPP1R14A, PPP1R14B, PRPH, PSAP, PSMB3, PSME2, PTEN, PTGDS, PTGER3, PTK2, PTN,
PTP4A3, PUM3, RAB1B, RAB1C, RAB31, RAB34, RAD21, RARRES2, RASD1, RASD2, RASL11A, RASL12, RBBP6, RBM3, RBMX, RCSD1, RERG, RERGL, RGCC, RGS16, RGS3, RGS5, RHOB, RIF1, RNF152,
RNPC3, ROCK1, ROCK2, RRAGA, S100A10, S100A11, S100A13, S100A4, S100A6, S1PR3, SARAF, SAV1, SCN1B, SEC11A, SELENBP1, SERPINI1, SERTAD1, SFPQ, SIRAL2, SLC12A2, SLC25A25, SLC38A2, SLC40A1, SLC7A2, SLCO1C1,
SLITRK4, SMC6, SMCHD1, SMIM3, SMOC1, SMTN, SNAPIN, SNRK, SNRPD2, SOCS3, SOD2, SOD3, SORBS2, SOX4, SP3, SPARC, SPARCL1, SPATA6, SPATS2L, SPON2, SPPL2A, SPRED1, SPRY2, SPRYD3, SRGN,
SRSF7, SSPN, SSTR2, ST6GALNAC6, STOM, SULF2, SUPT4H1, TBX2, TCF15, TCF4, TECR, TENT5A, TERF2IP, TFG, TFPI, TGFBI, TIMP2, TIMP3, TIPARP, TJP1, TLE1, TM4SF1, TMEM100, TMEM176A, TMEM176B,
TMEM259, TMEM38B, TMEM47, TMSB10, TNXA, TNXB, TOMM7, TOPORS, TPD52L1, TPM1, TPT1, TPT1P8, TSC22D1, TSC22D3, TSPAN3, TTYH1, TUBA1A, TUBA1C, TUBB4B, TUT4, TXNIP, UACA, UBA2, UBA52, UBALD2,
UBE2D3, UPF3A, UVRAG, VAMP2, VCL, VMP1, WBP4, WNT6, ZBED6, ZBTB16, ZFAND5, ZFP36, ZFP36L1, ZFR, ZNF22, ZNF580
